Organism: Homo sapiens
Source: KEA3, STRING.bind library
Content: physical partners from STRING

Interacting proteins (140):
- CENPT (centromere protein T)
- BIRC3 (baculoviral IAP repeat containing 3)
- LRRC56 (leucine rich repeat containing 56)
- CDK14 (cyclin dependent kinase 14)
- CLIP4 (CAP-Gly domain containing linker protein family member 4)
- DNAL1 (dynein axonemal light chain 1)
- UBE2C (ubiquitin conjugating enzyme E2 C)
- BUB1 (BUB1 mitotic checkpoint serine/threonine kinase)
- DYNC1H1 (dynein cytoplasmic 1 heavy chain 1)
- KNTC1 (kinetochore associated 1)
- STAG3 (STAG3 cohesin complex component)
- VRK1 (VRK serine/threonine kinase 1)
- NEK2 (NIMA related kinase 2)
- INCENP (inner centromere protein)
- CDK2 (cyclin dependent kinase 2)
- PDE4DIP (phosphodiesterase 4D interacting protein)
- KIF11 (kinesin family member 11)
- CDK15 (cyclin dependent kinase 15)
- KIF18B (kinesin family member 18B)
- LRRIQ3 (leucine rich repeats and IQ motif containing 3)
- CDK3 (cyclin dependent kinase 3)
- DCAF10 (DDB1 and CUL4 associated factor 10)
- LRRC49 (leucine rich repeat containing 49)
- IBSP (integrin binding sialoprotein)
- CDC20B (cell division cycle 20B)
- LRRC23 (leucine rich repeat containing 23)
- PLK1 (polo like kinase 1)
- CENPE (centromere protein E)
- SPC25 (SPC25 component of NDC80 kinetochore complex)
- SMC3 (structural maintenance of chromosomes 3)
- SPC24 (SPC24 component of NDC80 kinetochore complex)
- DMP1 (dentin matrix acidic phosphoprotein 1)
- NDC80 (NDC80 kinetochore complex component)
- CEP97 (centrosomal protein 97)
- LRRIQ1 (leucine rich repeats and IQ motif containing 1)
- BIRC2 (baculoviral IAP repeat containing 2)
- CDCA8 (cell division cycle associated 8)
- PTPDC1 (protein tyrosine phosphatase domain containing 1)
- CDKN3 (cyclin dependent kinase inhibitor 3)
- HAUS1 (HAUS augmin like complex subunit 1)
- RAD21L1 (RAD21 cohesin complex component like 1)
- TPX2 (TPX2 microtubule nucleation factor)
- PLK5 (polo like kinase 5 (inactive))
- BIRC5 (baculoviral IAP repeat containing 5)
- CDC14B (cell division cycle 14B)
- MIS12 (MIS12 kinetochore complex component)
- FZR1 (fizzy and cell division cycle 20 related 1)
- LRRC9 (leucine rich repeat containing 9)
- KIF2B (kinesin family member 2B)
- RBBP7 (RB binding protein 7, chromatin remodeling factor)
- A1BG-AS1 (A1BG antisense RNA 1)
- CNTRL (centriolin)
- DNAAF11 (dynein axonemal assembly factor 11)
- TEN1-CDK3 (TEN1-CDK3 readthrough (NMD candidate))
- MAD2L1 (mitotic arrest deficient 2 like 1)
- DUSP23 (dual specificity phosphatase 23)
- AURKA (aurora kinase A)
- KIF2A (kinesin family member 2A)
- ANAPC10 (anaphase promoting complex subunit 10)
- TUBG1 (tubulin gamma 1)
- PCNT (pericentrin)
- XIAP (X-linked inhibitor of apoptosis)
- DCTN1 (dynactin subunit 1)
- KIF6 (kinesin family member 6)
- NEDD1 (NEDD1 gamma-tubulin ring complex targeting factor)
- PLK4 (polo like kinase 4)
- LRRC61 (leucine rich repeat containing 61)
- RAD21 (RAD21 cohesin complex component)
- BORA (BORA aurora kinase A activator)
- RBBP4 (RB binding protein 4, chromatin remodeling factor)
- KIF19 (kinesin family member 19)
- MAPRE3 (microtubule associated protein RP/EB family member 3)
- BUB3 (BUB3 mitotic checkpoint protein)
- KIFC3 (kinesin family member C3)
- BIRC8 (baculoviral IAP repeat containing 8)
- BIRC7 (baculoviral IAP repeat containing 7)
- CDK17 (cyclin dependent kinase 17)
- CDC27 (cell division cycle 27)
- PPP2CA (protein phosphatase 2 catalytic subunit alpha)
- KIF25 (kinesin family member 25)
- FBXL7 (F-box and leucine rich repeat protein 7)
- NF1 (neurofibromin 1)
- WDR73 (WD repeat domain 73)
- PLK2 (polo like kinase 2)
- CDK4 (cyclin dependent kinase 4)
- SKA1 (spindle and kinetochore associated complex subunit 1)
- MAPRE1 (microtubule associated protein RP/EB family member 1)
- NUF2 (NUF2 component of NDC80 kinetochore complex)
- PPP2CB (protein phosphatase 2 catalytic subunit beta)
- TACC2 (transforming acidic coiled-coil containing protein 2)
- KIF17 (kinesin family member 17)
- LRGUK (leucine rich repeats and guanylate kinase domain containing)
- BUB1B (BUB1 mitotic checkpoint serine/threonine kinase B)
- KIF22 (kinesin family member 22)
- TUBG2 (tubulin gamma 2)
- CKAP5 (cytoskeleton associated protein 5)
- KIFC1 (kinesin family member C1)
- PPP1CB (protein phosphatase 1 catalytic subunit beta)
- DRC3 (dynein regulatory complex subunit 3)
- CDC20 (cell division cycle 20)
- CDK5RAP2 (CDK5 regulatory subunit associated protein 2)
- LEO1 (LEO1 component of Paf1/RNA polymerase II complex)
- CENPN (centromere protein N)
- CDK16 (cyclin dependent kinase 16)
- CDK6 (cyclin dependent kinase 6)
- KIFC2 (kinesin family member C2)
- CENPI (centromere protein I)
- NAIP (NLR family apoptosis inhibitory protein)
- MUCL3 (mucin like 3)
- BIRC6 (baculoviral IAP repeat containing 6)
- NCAPD2 (non-SMC condensin I complex subunit D2)
- ZWILCH (zwilch kinetochore protein)
- SMC2 (structural maintenance of chromosomes 2)
- DNAAF1 (dynein axonemal assembly factor 1)
- AURKB (aurora kinase B)
- CDK18 (cyclin dependent kinase 18)
- KIF24 (kinesin family member 24)
- TTK (TTK protein kinase)
- MAD1L1 (mitotic arrest deficient 1 like 1)
- REC8 (REC8 meiotic cohesin complex component)
- MAPRE2 (microtubule associated protein RP/EB family member 2)
- KIF18A (kinesin family member 18A)
- CPAP (centrosome assembly and centriole elongation protein)
- IFT25 (intraflagellar transport 25)
- SGO1 (shugoshin 1)
- CDC14A (cell division cycle 14A)
- ANAPC7 (anaphase promoting complex subunit 7)
- CDK1 (cyclin dependent kinase 1)
- PLK3 (polo like kinase 3)
- LRRC43 (leucine rich repeat containing 43)
- PPP1R7 (protein phosphatase 1 regulatory subunit 7)
- PPP1CA (protein phosphatase 1 catalytic subunit alpha)
- WDR59 (WD repeat domain 59)
- KIF2C (kinesin family member 2C)
- PPP1CC (protein phosphatase 1 catalytic subunit gamma)
- AKAP9 (A-kinase anchoring protein 9)
- SMC4 (structural maintenance of chromosomes 4)
- LRRC46 (leucine rich repeat containing 46)
- LRRCC1 (leucine rich repeat and coiled-coil centrosomal protein 1)
- RP1 (RP1 axonemal microtubule associated)

Kinase: AURKC (aurora kinase C)
